# ZNF696 (zinc finger protein 696)

Organism: Homo sapiens
Source: ChEA3 tissue library, muscle
Content: genes co-expressed with the factor in samples of this tissue

Co-expressed genes (300):
TEX22, VN2R19P, PRSS57, RETN, LONRF2P2, MSGN1, RP11-589N15.1, PCMTD1P7, RP11-342F17.2, RP11-347H15.2, RP1-261G23.4, HPCA, DNAJB5P1, TMCC1P1, CYP2D7, MARK3P3, OR7E148P, RP11-511I11.1, EXOC5P1, TRGV10, AL358852.1, AC006427.2, RP11-259P6.3, RP5-1132H15.3, RP5-874C20.8,
H2BP2, HBZ, AC010522.1, RP11-1K3.1, F9, XXBAC-BPG248L24.12, CDPF1, GSTA9P, SDR16C5, C19orf81, CHST8, CAPSL, RP11-318A15.7, FRMPD2B, CTD-2213F21.1, CR1L, PMS2P2, CTD-2349B8.1, EPHX3, SCGN, AD000671.6, CCDC134, RP11-729L2.2, RP11-475E11.9, RP5-875O13.7,
FDXACB1, ZSCAN23, RP11-567M21.3, C2CD4B, PANO1, TRAF2, POU3F1, CD80, SEPTIN7P3, CCDC142, P2RY12, FOXD4L1, CYP2C8, SMIM21, C9, CCDC188, ADGRE3, RP11-490K7.4, FRMD7, BOLA1, C19orf44, AC003002.4, C8orf44-SGK3, KLHL35, P2RY13,
CCR10, ADGRF3, SLC16A14, DNAJC17, SFTPA1, QRICH1, RFESD, HOXA10-HOXA9, ZNF628, IL23A, RPS3P7, BRAT1, RP1-169K13.3, H2AC25, DNASE1L2, AC018755.18, MRPL55, GFRAL, GYPB, RP11-301M17.1, THAP12P7, SMG8, SYS1-DBNDD2, ATRIP, RBAK-RBAKDN,
RBM14-RBM4, WRAP53, UBTFL11, PMS2P7, ANKRD34A, WBP1, NPM1P14, AGAP14P, CTD-2554C21.1, FUT2BP, H4C9, ELMO3, ZIC4, KCNJ1, CCDC61, AKAP3, TUBA5P, ZNF474, CCDC71, HSPBP1, ABHD14A-ACY1, RP11-1305N21.3, PRCC, MAGED4, ZBED8L,
SIRT6, H1-12P, ZNRD2, TMEM79, ZBTB17, CCNB3, MAGIX, KDM4D, H2BC6, RP11-744K17.8, CYB5D2, TRO, IP6K2, CARD9, ARHGAP11B, TUSC1, SNHG33, TAF10, ZNF317, CATIP, AC009133.22, ABCB5, INTS5, B9D1, ACTRT3,
DBP, SUGP1, B3GNT8, ARHGEF40, MEPCE, AHSP, RBM42, S100A12, SCAND1, DUSP15, RP11-342F17.1, CBX8, RYKP1, DNAI7, RANBP1, TMEM187, LNP1, VSIG8, ODAD4, RP4-583P15.15, AQP11, GDF9, HPGDS, NEK8, TEFM,
SOX3, RP11-74C1.2, DPY19L2P3, TRMT10A, UST, SCUBE2, SPPL2B, PCDHB4, TUBBP1, H2AC12, AC008686.1, PPOX, AC104389.1, USF1, SEMA4A, PDCD7, RP11-174O3.3, RP11-834C11.7, TRAIP, SLC9B1, GPR156, TSC22D4, ZNHIT2, NEMP2, SH3BP5L,
MTERF2, DKC1, TELO2, MRFAP1, NCF1B, ZC3H11B, ZMYND19, RBMX, FASTKD4, HPS6, AFG2B, CTD-3105H18.16, HES7, AC003002.6, GRM3, MBD3, LBX2, TEX56P, UBALD1, DSCAML1, PHB2, MAGEE1, NOP53, RAB4B-EGLN2, H3C6,
ZNF747, MTCO1P11, SNX17, DDX39B, KMT5C, PRKAR1B, MCAT, LRRC14, UPF1, SEC24C, ZNF821, POP4, NPHP3-ACAD11, ZNF691, INO80B, TAF6L, FBXL19, THAP8, RTL1, DDAH2, NUDT4B, NUDT4P2, H2BC15, PFAS, NOP58,
CEP170P1, GJC2, MRPS12, RTEL1, UBAP2, TMEM223, SLC27A2, BPIFB1, ZNF2, TTPA, TOR2A, SLC66A1, SKIDA1, ABHD17A, CTC1, HBE1, ANTKMT, PEX16, POLDIP3, TRIM62, TRABD, ZNF771, ZBED8, H4C16, ZNF512B,
MED16, C10orf55, CCRL2, TMEM121B, NR2F6, NOP56, PPP1R16B, SRP68, RANBP3, BCAR1, IRF2BP1, SCAF1, CCDC28A-AS1, CTB-50L17.10, UQCC4, GPATCH3, SUPT5H, LENG9, CACYBPP2, CFAP119, TSSC4, SEPTIN7P9, H2BC18, TIGD5, PDE6B
